Organism: Homo sapiens
Source: ChEA3 tissue library, skin
Content: genes co-expressed with the factor in samples of this tissue

Co-expressed genes (300):
AC078899.4, RP11-286H14.1, HMGB1P35, RP11-409K20.7, CMTM2, RANP5, RP1-145M24.1, RP11-548K12.9, RP1-19N1.1, MTATP6P16, RPSAP72, RP13-565O16.2, MTCO2P16, C1QL3, ZNF22, AMY2A, RP11-170N16.1, KCNK4, RP11-629P16.1, PEX2, GPR173, RP11-2I17.1, PPP1R2P5, MYL12BP1, KIAA1755,
XTBD1P2, DCAF13, MTND5P14, AP000705.8, SEPTIN7P8, RP11-300I6.5, RPL7P46, RPS11P6, RP1-72A23.3, RP11-158I3.1, RP11-224P11.1, SLC7A14, ZMYND12, SYF2, MTND4P14, LIPC, HTR1D, RPS10P2, INHCAP, RPSAP63, PDCD6IPP2, AC066692.3, RP11-257I8.1, RP11-548K23.11, PRAC1,
MARCKS, ERMAP, MARCKSL1P2, CLEC17A, SNCAIP, ACTR6, NENFP1, PLA2G4C, CNOT7P1, RP11-548K12.4, RP11-809N15.3, SYNJ2BP, RP11-122L4.2, NR2C1, NRBF2P1, HSBP1, EIF4A2P4, HNRNPA1P39, TIGD6, ZSCAN2, FRG1HP, CDH18, RIPPLY3, RPS4XP19, RP5-837M10.1,
FAM106A, CTD-2037K23.1, CYP3A43, RP11-111F16.2, CTD-2210A23.1, SSX2IP, CRISPLD2, RP11-79P5.10, RP11-431K24.2, KRTAP15-1, ETF1P3, PDXDC2P, CLK2P1, IL6STP1, CYP2A13, ME2P1, RUNX1T1, RP11-700P18.1, SLC26A8, PRR3, THAP6, EIF3EP2, RP11-29H23.5, TCF23, CSTL1,
KCTD21, RP11-27I1.6, ANKRD33, ABCC13, OCEL1, CCNI2, CCDC62, EGR1, AQP6, GPS2P2, LSM1P1, CTC-543D15.1, RHEBP1, NLRP12, ATG12, ATP8B5P, FDPSP2, BICC1, HNRNPCP4, LILRA2, XRCC6P1, RP11-615I16.1, MRPL48, GAPDHP70, RP11-64K7.1,
PRR27, GAPDHP72, KCTD19, NPIPB8, FRRS1L, RP11-153I24.5, MTND5P2, LCN12, VDAC1P11, SIGLEC11, MAP7D3, RPL22P18, WBP2NL, EEF1A1P8, DYNC1I1, NOX5, HFE, FCRL2, RP11-570P14.1, CELA2A, RPS24P7, AC055733.1, FAP, AC016712.1, RPS3AP23,
STRN3, RPS26P34, CRX, ATRX, ARL11, ASZ1, DYNC2LI1, RP11-58E21.1, CBLIF, NUGGC, FBXW12, CHRNB4, RP11-358L22.2, OTOA, MDS2, WDR31, EEF1A1P36, LUM, CSNK1A1, AP006285.1, AP006285.2, RP11-136C24.3, RP11-346C16.4, ADRA1A, RP11-368P15.1,
FAAP24, SPATA12, SEPTIN7P2, RP11-509P12.1, PPP1CB, HMGN1P20, SYP, ATP6V0E1P2, GS1-164F24.1, RHD, MTRES1, KCNE3, PAFAH1B2, PTCHD1, RP11-163E9.1, RP11-344N17.9, H2BP1, CHORDC1, UNC50, TERB1, RP11-266L9.4, MORN3, RP11-155G15.3, NPM1P8, AC009474.1,
RP11-310N16.1, EEF1GP1, EFL1P1, CTB-134H23.3, RP11-501C14.9, SEC22B, SCRG1, MAEL, AC009060.2, AC063976.7, ZKSCAN3, AC110926.4, TBL1XR1, PXT1, APOOP1, CCNDBP1, TPRKBP1, ZRSR2, MYH7B, SAR1A, AC073900.4, CABP4, RP11-490K7.1, RPL7P31, CTC-308K20.3,
MTCO3P21, CATIP, SEPTIN7P9, ST13P2, CFI, RP11-74M13.4, ANKS4B, RP11-468O2.1, YWHAQP5, RP11-804M7.1, RAP2B, AC003045.1, TBXA2R, HSP90AA2P, CYP1A2, NR1I3, TBX6, RPL21P135, RP11-484D4.3, ACTG1P11, ACTG1P2, RP11-566K19.12, RP11-420H19.3, SIM2, RP11-288E14.2,
RP3-522P13.1, AGXT, FCAR, POLN, EEF1A1P28, OTUD6A, RP5-1000K24.2, CYP20A1, IZUMO1, PLEKHD1, CRPPA, PRXL2C, TMPRSS11BNL, AICDA, MYO1H, BCL2L15, RP11-297B17.2, TSPYL1, CLEC4A, GVQW1, RBBP4P3, NAP1L6P, RP11-390F4.2, FBXO39, LYL1,
NOS2P3, RP3-449O17.1, RP11-106M7.4, CEACAM22P, RP11-9D8.1, RPS3AP5, SVOP, BNIP3P1, RPL3P1, SLC51B, SDCBPP2, RAD9B, RPL21P33, TMSB4XP4, SKP1, AC104634.3, FNIP1, RP11-132J14.3, ZMYM5, GYPE, CD300LG, SGCE, FAM9C, RP5-988G15.1, RP11-302I18.1

Transcription factor: ZFP37 (ZFP37 zinc finger protein)
